Disease: aggressive periodontitis
Species: Homo sapiens
Database: Alliance of Genome Resources disease annotations
Description: A periodontitis that is characterized by rapid attachment loss and bone destruction in the presence of little local factors such as dental plaque and dental calculus resulting in inflammation and a loss of periodontium.
Identifier: DOID:1474
Synonyms: circumpubertal periodontitis; early-onset periodontitis; JP; JPD; Juvenile Periodontitis; PPP
Parent terms: is a periodontitis
Child terms with annotated genes: aggressive periodontitis 1 (1)
Evidence codes: IAGP association of genotype and phenotype; IEA electronic annotation; IEP expression pattern

Associated genes (13):
- BRINP3 (BMP/retinoic acid inducible neural specific 3): marker, IEP PMID:20383335
- CCL2 (C-C motif chemokine ligand 2): implicated, IAGP PMID:21264360
- CCR2 (C-C motif chemokine receptor 2): implicated, IAGP PMID:21264360
- COL1A1 (collagen type I alpha 1 chain): implicated, IAGP PMID:15081423
- CRP (C-reactive protein): marker, IEP PMID:16013223
- GSTM1 (glutathione S-transferase mu 1): implicated, IAGP PMID:17524385
- GSTT1 (glutathione S-transferase theta 1): implicated, IAGP PMID:17524385
- IL10 (interleukin 10): marker, IEP PMID:28868949 | implicated, IAGP PMID:28662328
- IL1R2 (interleukin 1 receptor type 2): marker, IEP PMID:18315432 | implicated, IAGP PMID:24818754
- IL2 (interleukin 2): marker, IEP PMID:21730256
- IL6 (interleukin 6): implicated, IAGP PMID:28662328
- POSTN (periostin): implicated via orthology, IEA based on Postn (Mmu)
- PPIA (peptidylprolyl isomerase A): marker, IEP PMID:27176139

Further genes annotated to more specific terms (1):
CTSC
